# HT55

Organism: Homo sapiens
Source: Harmonizome dataset CCLE Cell Line Gene CNV Profiles
Set type: cell line
Association: gene-cell line associations by copy number variation of gene across cell lines
Measurement: copy number variation by microarray

High copy number (190):
CRNKL1, NELFCD, PRELID3B, SLMO2-ATP5E, TUBB1, CTSZ, ATP5F1E, GNAS, ZNF831, GNAS-AS1, MIR296, MIR298, STX16, STX16-NPEPL1, APCDD1L, NPEPL1, APCDD1L-DT, CFAP61, INSM1, RALGAPA2, VAPB, RAB22A, PMEPA1, MIR4532, ZBP1,
PCK1, CTCFL, RAE1, RBM38, PPP4R1L, CIMIP1, TPM3P9, LINC01060, ZNF761, AAR2, EPB41L1, NORAD, SCAND1, CNBD2, DLGAP4, L3MBTL1, SGK2, IFT52, SRSF6, GTSF1L, MYBL2, ROMO1, TOX2, RBM39, MIR1469,
NR2F2, PHF20, SPATA8, SPAG4, CPNE1, RBM12, NFS1, SUMO1P1, MIR4756, EIF6, SACK1C, MMP24, HMGB3P1, TP53INP2, NCOA6, ACSS2, GSS, MIR499A, MYH7B, MIR499B, PROCR, EDEM2, SLC6A13, FER1L4, ERGIC3,
PFDN4, CYP24A1, GDF5, UQCC1, CEP250, PIGU, GGT7, DOK5, TRPC4AP, C20orf173, GNAQ, RBFOX3, GCNT7, FAM209B, RTF2, FAM209A, AURKA, CSTF1, CASS4, MIMS2, MC3R, TFAP2C, CBLN4, KIF16B, MIR4325,
BMP7, SPO11, MTRNR2L3, IGSF9B, SFMBT1, MAP7, ATP9A, SALL4, STK10, MAP3K5, NFATC2, MIR3194, OR1G1, ZFP64, OR1A2, OR1D5, ZNF594, SLC52A1, MIR1253, SCIMP, LOC100130950, USP6, ZNF232, ZFP3, OR1D2,
OR1A1, OR1E2, OR3A1, OR3A2, OR3A3, SPATA22, ASPA, OR1E1, OR3A4P, HASPIN, ITGAE, SPAG7, ENO3, INCA1, CAMTA2, KIF1C, RAP1GAP2, OR1D4, TRPV3, PAFAH1B1, CLUH, CYB5D2, ARRB2, GLTPD2, PSMB6,
PLD2, MED11, C17orf107, CHRNE, SLC25A11, PFN1, GP1BA, RNF167, ANKFY1, P2RX5, EMC6, TAX1BP3, P2RX5-TAX1BP3, METTL16, UBE2G1, SGSM2, SHPK, PELP1, ATP2A3, MNT, TRPV1, SNORD91A, TSR1, SNORD91B, SRR,
ZZEF1, VMO1, ZMYND15, CXCL16, MINK1, SMTNL2, P2RX1, CFH, CTNS, TM4SF5, MYBBP1A, GGT6, NCBP3, CAMKK1, SPNS2

Low copy number (418):
HSD52, JUN-DT, ZFAND3, PRKACB, FGGY, MEP1B, BTBD9, JUN, TRAPPC10, AP5S1, CA5A, HYDIN, LINC00583, ATL1, NIN, SAV1, SOX9, MAP2K6, KCNJ2-AS1, KCNJ16, TLL2, KCNJ2, CYP46A1, NFIB, BCRP2,
ZC3H3, MYO1H, MYL4, WNT3, WNT9B, RPRML, MIR5089, GOSR2, CDC27, ARHGAP27, EFCAB13, ITGB3, SPATA32, MAP3K14-AS1, MAP3K14, FMNL1, HIGD1B, C1QL1, HEXIM2, HEXIM1, PRODH, NF1, LINC02210, ARF2P, GJC1,
ADAM11, EFTUD2, KIF18B, ACBD4, DNAAF19, GFAP, LOC100129620, APOBEC2, TSPO2, OARD1, TREML1, TREM2, TREML4, TREM1, TREML5P, TREML3P, NCR2, DCAKD, NMT1, LOC644172, KANSL1-AS1, PLEKHM1, TREML2, TDRG1, STH,
UNC5CL, NFYA, DBF4B, ITGA2B, LINC00951, MAPT-IT1, MOCS1, CCDC43, MEIOC, ASB16, ASB16-AS1, TMUB2, ATXN7L3, HROB, UBTF, CLPSL2, DEF6, ZNF76, FANCE, RPL10A, HLA-DRA, KCNK16, TSBP1, FZD2, KCNK17,
FAM171A2, SLC25A39, RUNDC3A, GRN, SLC4A1, LHFPL5, SRPK1, MIR5690, ARMC12, GPATCH8, TEAD3, SCUBE3, KIFC1, ZBTB9, BTNL2, MIR1275, SMIM29, HMGA1, RPS10, NUDT3, RPS10-NUDT3, TAPBP, ZBTB22, RGL2, DAXX,
PFDN6, SPDEF, PACSIN1, LEMD2, MLN, LINC01016, RBFOX1, ADCY10P1, B3GALT4, RPS18, WDR46, CLPS, SNRPC, TCP11, UQCC2, CLPSL1, TULP1, PPARD, MIR5004, CUTA, PHF1, BAK1, GGNBP1, LINC00336, MAPK13,
HCG23, SPPL2C, KIF6, WWOX, BRPF3, POM121L8P, RXRB, COL11A2, HLA-DPA1, SLC39A7, HCG25, MIR219A1, RING1, HSD17B8, VPS52, PLCD3, KCNK5, ILRUN, SAYSD1, AGER, PBX2, GPSM3, TAF11, SLC26A8, MAPK14,
BLTP3A, ITPR3, SYNGAP1, MDC1, MAMDC2, TUBB, IER3, FLOT1, MAPT-AS1, HLA-DMB, PPP1R18, NRM, C6orf136, DHX16, ATAT1, MDGA1, HLA-DOA, BRD2, ETV7, BNIP5, HLA-DQA2, LOC100131047, CCDC167, RNF8, PIM1,
CMTR1, CDKN1A, HLA-DMA, RAB44, SRSF3, LINC00673, PPIL1, DDR1, SFTA2, MIR4640, VARS2, GTF2H4, MUC21, PXT1, GRM4, GLO1, DAAM2, TBC1D22B, TMEM217, STK38, NOTCH4, ANKS1A, MIR3925, PSMB8, PSMB8-AS1,
TAP2, C6orf89, GNL1, HLA-E, HCG27, POU5F1, TCF19, MUC22, MUCL3, HLA-C, CDSN, C6orf15, PI16, PPP1R10, MIR877, ABCF1, MRPS18B, PRR3, MAPT, PSORS1C2, OR12D2, OR11A1, OR10C1, OR12D3, OR14J1,
OR5V1, TRIM27, LOC401242, OR2W1, OR2B3, ZNF311, LOC100129636, PSORS1C1, HLA-DPB1, OR2J3, TNXA, CYP21A1P, CYP21A2, AIF1, GUSBP2, MTCH1, PNPLA1, MCCD1, GLP1R, MIR4462, OR2H1, HLA-L, RPP21, PSORS1C3, SNORD84,
NFKBIL1, ATP6V1G2, LST1, TNF, NCR3, LTA, LTB, DXO, C4B_2, C4A, C4B, WHR1, MIR1236, C6orf47, GPANK1, MIR4646, LY6G5B, LY6G5C, APOM, CSNK2B, DNAH8, HLA-F, GABBR1, FGD2, UBD,
MICB, POTEM, HCG4, LOC554223, DLEU2L, DNAJA1P5, MAS1L, ZKSCAN4, ZSCAN26, NKAPL, TOB2P1, ZSCAN9, ZKSCAN3, GPX5, ZSCAN31, SCAND3, ZSCAN12, ZSCAN23, DDX39B, SNORD117, ATP6V1G2-DDX39B, TRIM40, TRIM10, TRIM15, TRIM26,
NEU1, SNORD52, SLC44A4, C2, EHMT2, ZBTB12, CFB, SNHG32, HSPA1B, SNORD48, VWA7, VARS1, SAPCD1, CLIC1, LY6G6D, LY6G6E, LY6G6F, ABHD16A, MPIG6B, DDAH2, LY6G6C, MSH5-SAPCD1, MSH5, SKIC2, NELFE,
TNXB, HLA-DPB2, L1TD1, HLA-G, HLA-B, MOG, ZFP57, ZNF165, ZSCAN12P1, OR2B6, ZNF204P, ZNF391, ZNF184, VN1R10P, POM121L2, USP1, ALG6, FOXD3, TM2D1, ZKSCAN8, GPX6, PGBD1, PSMB9, TRIM31, HSPA1A,
LSM2, HSPA1L, OR2B2, MAP6D1, BAG6, SNORA38, IFITM4P, LINC01015, PRSS16, ZSCAN16, POLR1H, PPP1R11, ANGPTL3, ATG4C, ITGB3BP, RNF39, H3C12, H2AC17, H2BC17, H2BC11, MIR3143, H4C9, H2AC12, H2AC11, H2BC12,
H2AC16, H1-5, CYP2J2, MIR4794, TRIM39-RPP21, TRIM39, H3C10, H2BC13, H2BC14, H2AC13, LOC100131289, H2AC14, H4C11, H2BC15, H2AC15, H4C12, CPNE5, LINC01012
